Organism: Homo sapiens
Source: Gene Ontology annotations
Aspect: cellular component
Evidence codes: IBA biological aspect of ancestor; IDA direct assay; IEA electronic annotation; ISS sequence or structural similarity

Genes annotated directly (14):
- CRHBP (corticotropin releasing hormone binding protein): located in, ISS
- ECRG4 (ECRG4 augurin precursor): located in, IDA (part of pancreatic endocrine cell) PMID:17284679
- MYRIP (myosin VIIA and Rab interacting protein): located in, ISS
- RAP1A (RAP1A, member of RAS oncogene family): is active in, IEA
- RAP1B (RAP1B, member of RAS oncogene family): is active in, IEA
- SLC6A5 (solute carrier family 6 member 5): located in, ISS
- SLC6A9 (solute carrier family 6 member 9): located in, ISS; IEA
- SPX (spexin hormone): located in, IDA (part of pancreatic endocrine cell) PMID:17284679
- SYT1 (synaptotagmin 1): is active in, IBA | located in, IEA
- SYT13 (synaptotagmin 13): is active in, IBA
- SYT2 (synaptotagmin 2): is active in, IBA
- SYT5 (synaptotagmin 5): is active in, IBA | located in, IEA
- SYT8 (synaptotagmin 8): is active in, IBA
- SYT9 (synaptotagmin 9): is active in, IBA | located in, IEA

Genes annotated directly: located in, IEA (5):
SYT4, SYT7, VPS13A, SOD1, SCG2

Shown not to apply (1):
- BAIAP3 (BAI1 associated protein 3): located in, IDA PMID:28626000

Further genes annotated to more specific terms (29):
ADAM8 ADRB1 ADRB2 APP AVP BDNF CACNA2D1 CADPS CALCA CHGA DMXL2 DVL1 FZD8 GHRL GNAI2 HCRT IGF1 KIF1A NPFF NPY OPRD1 OXT P2RX2 PDYN PENK
PLCB2 SST TAC1 VPS13C

GO term: dense core granule
Electron-dense organelle with a granular internal matrix; contains proteins destined to be secreted.
Identifier: GO:0031045
Synonyms: dense core vesicle
Parent terms: is a secretory granule
Child terms with annotated genes: dense core granule membrane (6); dense core granule lumen (6); neuronal dense core vesicle (31)
